Organism: Homo sapiens
Source: Harmonizome dataset GO Biological Process Annotations
Set type: biological process
Association: gene-biological process associations from curated gene annotations
Measurement: association by literature curation

Genes (16):
CAMP CD36 CTSG ELANE IFNG IL10 IL12B IRF8 LBP LTA MBL2 MPO NOD2 TIRAP TLR2 TNF

Gene list: regulation of growth of symbiont in host
Any process in which the symbiont regulates the increase in its size or mass within the cells or tissues of the host organism. This may (but not necessarily) include a filamentous growth form, and also can include secretion of proteases and lipases to break down. The host is defined as the larger of the organisms involved in the symbiotic interaction. (Gene Ontology, GO_0044126)
Link: http://amigo.geneontology.org/amigo/term/GO:0044126
